Disease: hereditary spastic paraplegia 13
Species: Danio rerio
Database: Alliance of Genome Resources disease annotations
Description: A hereditary spastic paraplegia that is characterized by a pure form of the disease with late onset and has material basis in mutation in the HSPD1 gene on chromosome 2q33.
Identifier: DOID:0110766
Synonyms: autosomal dominant spastic paraplegia 13; SPG13
Parent terms: is a autosomal dominant disease; is a hereditary spastic paraplegia
Evidence codes: IEA electronic annotation

Associated genes (1):
- hspd1 (heat shock protein family D (Hsp60) member 1): implicated via orthology, IEA based on HSPD1 (Hsa), Hspd1 (Mmu)
